Organism: Homo sapiens
Source: ChIP-Atlas target genes
Method: ChIP-seq peaks within 1 kb of the transcription start site, averaged over public experiments; at most 1,000 genes are listed

Genes ranked by mean peak score (1000):
NPAS4, XKR7, IQSEC3, INSM2, RANBP3, HTR5A, RAB37, MTRNR2L2, CPLX2, CHGB, CELSR3, GLRA1, MTRNR2L8, L1CAM, BARHL1, LEMD3, KDM3A, GCFC2, CEP295, DTD2, PMS2, AIMP2, CDIP1, CMTR2, WTAP,
SOD2, HECTD1, HEMK2, ANKRD36C, RFC1, EPHA10, MAPK8IP2, RMND5A, KATNA1, FANCL, GDAP1L1, SLC7A6OS, PRMT7, SCFD1, ABCC6, RBM28, AATF, USP14, ANKRD36, SNAP25, MMP24, NOC3L, RABGGTA, EPM2A, SAYSD1,
H4C12, CCDC92B, NBPF1, AGPS, ODC1, FAM227B, DTWD1, PTPRN, PMVK, IKZF3, TIGD1, EIF4E2, HDAC2, EVI5, MTF2, STX16, MFF, TMX3, CCDC102B, SLC25A36, NTSR2, WDR36, PTPRS, TRIM44, LHFPL5,
MIA2, CERS6, USP37, UNC80, CNOT9, NPPB, MRPL3, TBC1D13, MED23, RAD50, UBE2Q1, MPHOSPH10, MCEE, DHRS4L2, PPP1R3C, PCNA, ZFYVE27, GCA, DYNLT2, ERMARD, PET117, KAT14, HPCA, LRRC59, EBAG9,
HBQ1, JRKL, CCDC82, SST, WDR35, KANSL3, TINF2, RNF130, MAPK8, STMN3, ABCA3, OGDHL, PTDSS1, MTERF3, MIPOL1, ITPRID2, ANK1, NDUFAF5, ESF1, VWC2L, USPL1, SVOP, HMGB1, WASHC4, CPQ,
G2E3, CRLS1, TMEM106B, SCGN, PNPT1, UTP11, HEATR5A, ACAD9, TCFL5, SRP54, ATIC, KIAA1586, MED31, LTV1, FRA10AC1, C17orf100, DNAJC6, TRMT6, NUF2, MCM8, DHX40, DDX1, VRK2, MBIP, ESYT3,
SRSF6, INTS12, GSTCD, RSPH3, CHRNB2, TOMM34, OXSM, NGLY1, PTP4A2, PGRMC2, ENOSF1, DNAH14, CDC16, MARCHF4, GRM1, SLC25A21, PUM2, LAMTOR5, SRRM3, DIABLO, CISD1, AIP, RBBP9, POLE4, GMCL1,
GEMIN2, DCP1B, PIK3R3, TCAIM, ASCC3, SPAG16, OSBPL8, FAM177A1, CCDC88A, SLC35A3, ASNSD1, ASDURF, RBM45, RALGAPA1, E2F6, THUMPD3, CHGA, GTF3C3, NET1, NAGK, AHI1, MRPL39, HES3, EFCAB13, SCAF11,
RPS6, FGFBP3, OXA1L, TMEM186, SPOP, PMM2, MFAP3, FAM114A2, NUCLEOLIN, SNX5, MGME1, SMIM26, SNRPB2, SNRPB, SEC23A, PDE1C, TMEM242, CCNL1, CCDC107, AP3S2, ZNF451, TEFM, KIAA1958, HBS1L, HSDL2-AS1,
MOB4, LMCD1, MRPL44, CTDSPL, DDX18, BRMS1L, NEURL2, CTSA, HSPE1-MOB4, HSPE1, HSPD1, ZNF84, CFL2, SLC12A5, ATP5F1E, CRNKL1, CFAP61, RPL31, MTHFD2L, CALM2, ACIN1, PGBD5, MSL2, C14orf119, NME1-NME2,
NME1, C10orf88, POLR1B, C6orf89, ZNF337, ZNF184, TANK, RANBP2, PHF1, GOPC, NAT10, ZNF219, FAM133B, THAP5, DNAJB9, NHLRC1, MMAA, COX18, VGF, STAT3, RMDN2, UBAP2L, LTAP1, NSUN5, LCLAT1,
TBC1D15, NOL7, DHRS4, RPS15A, PEX3, ADAT2, PCCB, HNMT, ROMO1, RBM18, NFS1, MRRF, EIF2S2, PPME1, OLA1, C2CD3, MNAT1, CKLF-CMTM1, CKLF, NPRL2, ESD, CYB561D2, ZNF292, PHF20, ZCCHC7,
RAMAC, MMADHC, DYNLRB2, TOMM5, RPS7, EIF2B3, XRN2, PHF3, ZC3H15, SUPT3H, WASHC2C, PLEKHM3, GLO1, CSTF1, AURKA, MTMR2, MTHFD1, DR1, TEX14, RAD51C, PTCD3, POLR1A, BCL7B, ZC3H6, THUMPD2,
GINS1, CCDC66, NCOA3, ARL6IP1, DCP1A, CACYBP, ZNRF2, IARS1, FBXO33, LRP2BP, LOC112694756, ANKRD37, PCNX4, IPO4, GOSR2, FITM2, MFSD1, DHDDS, TTPAL, TBC1D32, PRMT5, OGA, NABP1, SCAND1, COPS7A,
CFDP1, CASC3, ARPP19, PSMD14, NRL, DCAF11, CHRM4, SLC35F5, UBE2D3, CTR9, SAR1B, TUBGCP3, IFT70A, RPL23, ANKEF1, ZNF473, VRK3, THOC3, SERINC3, PHYHIPL, CCNC, SCN9A, ASPH, CWC25, TMEM230,
NAA20, SMG1, ARHGAP5, FEM1C, PREPL, CAMKMT, XYLB, DCUN1D5, CISD2, COCH, LDHA, XKR9, LACTB2, PSMF1, KLF11, TMEM169, PECR, MMUT, MDP1, CENPQ, SLC35B3, GINS3, GDAP1, UBE2Z, HES6,
AKAP10, SNF8, RBM12, CPNE1, AGGF1, PIGF, MLH3, CRIPT, COPB1, ARID5B, THUMPD1, MARCHF7, WDR43, NFATC3, ACY1, MTHFD2, ZFP1, TRMT11, THNSL1, RPL37A, ZNF23, IFT56, REX1BD, FRG1, CETN3,
DPY19L4, TRIP4, OPRM1, ALCAM, SNX2, RPF2, PELI1, ACSL3, PEDS1-UBE2V1, PEDS1, NUBP1, LANCL1, LAMP1, HMGCS1, CPS1, TM9SF1, SARAF, RTF2, GTF2H2, GOT2, TPH2, STK25, DARS1, GALK2, CIMIP6,
ACYP2, TRPC4AP, HOMEZ, H4C3, CEP68, CCT2, PSMD12, NANP, ZSCAN12, VTA1, NMBR, NAPB, HIBCH, NCAPG, CHD8, ARL14EP, ABT1, CDC27, TMEM268, UGGT1, RUSF1, ABCF1, TTC32, POLR2C, NUP50,
KIZ, ZCCHC3, PTPN1, GATAD2A, ANKAR, SNRPD1, SDR39U1, LOC389831, L3HYPDH, JKAMP, FUS, APMAP, TSLIG3A, SLC38A1, RSL1D1, LIN54, TRAPPC6B, CNPY3, C7orf25, NUP153, KCTD5, COPS8, VARS2, MOGAT1, LAPTM4A,
SRP19, HNRNPF, IFT38, ZNF343, ZCCHC9, GMNN, RWDD1, NGDN, COG7, CLK1, BLOC1S6, RIOK1, NCK1, MARS2, ENO1, CAGE1, PTPN4, GTPBP8, STK4, RBM34, RAB18, DDX56, TOX4, SEC24A, SDCBP,
RAB2B, DYNC1I2, CTNNB1, COPS7B, RLIG1, BCL7C, PSMB5, PHOSPHO2, MRPS35, GTF2H2C_2, DYNC2LI1, CFAP210, MRPL53, DHRS4L1, UBR4, TRA2B, KAAG1, IDH3B, DNAJC10, DCDC2, PSMD7, ORC4, MBD5, CBFA2T2, XRCC5,
SPG11, SCAPER, PPP1R3D, PIKFYVE, MTX2, FAM217B, AARS2, WASHC1, USP4, SRSF2, RNF43, RBKS, PSMD3, MFSD11, H4C11, FKTN, FAN1, CDK5RAP1, BABAM2, ZSCAN30, SLC39A3, NAE1, METTL9, ALS2, UFL1,
STX18, NFE2L2, KLHL9, KCNK12, ITGB3BP, EFCAB7, CRH, SOWAHC, SEPTIN10, LRRFIP2, HDAC4, CRBN, KDM8, DNAJA2, TSEN15, POLR3E, NDUFC2-KCTD14, NDUFC2, KAT5, ZSCAN26, MITD1, MFAP3L, HM13, ATP5MC3, ANKRD36B,
CPE, ATP5MC2, AAR2, TAF1B, RNASEH1, PRKDC, MESP2, MCM4, H3C3, GORASP2, ADAM17, SLC25A3, POLR2J3, OSGEPL1, LACC1, CCDC122, ZNG1B, GNPDA2, CCDC126, VPS16, TTI1, RPRD1B, PCED1A, NR1D1, USP53,
TMEM14A, IFNGR1, ICE2, GPR6, SLC36A1, SDHAF3, PSTK, NDUFA12, MRS2, ZNF2, SRP68, SLC25A10, PNRC2, RAB5IF, CYB5R4, ZNF843, SLC44A1, SLC60A2, LUC7L3, H4C15, H4C14, COMMD6, BNIP3L, ZNF248, SLC25A13,
RBL1, PPP1CB, NDUFV2, MTHFS, LCA5, TMEM181, SLC19A2, SCAMP5, REL, PPP4R3B, NOP14, LYPLAL1, LATS1, GRK4, CCDC83, SF3B5, PKIG, MKS1, ERCC5, TRMT61B, TRAF6, RPL5, RIF1, RAG1, DUS4L-BCAP29,
DUS4L, CSE1L, COG5, H1-4, H1-2, STARD9, DCAF10, CPPED1, ATP23, TRMT5, SNRNP200, SLC38A6, PPAT, PAICS, OTULIN, HPS5, GTF2H1, ZHX3, SLC3A2, COMMD1, CCT4, ANAPC11, ALYREF, ZKSCAN8, STRN3,
SLC24A1, KCTD2, INTS14, FTCDNL1, FBXO4, EXOSC6, EPHX2, DSTN, BFSP1, ATP5PD, AP4S1, ALG8, AHR, WDR33, PYGB, PM20D2, KPNB1, EDEM2, ZSWIM7, ZC3H7A, ZBTB9, TUBD1, IFT70B, TTC21B, TTC19,
CDC50A, TDP2, SRSF1, SLC35D1, RPS6KB1, MTIF2, LDAH, CWC22, ACOT13, ZNF322, TSG101, RPL37, REPS1, LPIN3, CNTRL, C5, HDDC2, BIRC6, ZNF391, SOS1, RSL24D1, PNN, MLH1, GAS2L3, G6PC3,
EPM2AIP1, DDX42, DCLRE1C, CCDC59, CCDC47, ATP6V1B2, SRSF7, NOP9, LSM8, DHRS1, DEPDC1B, ZNG1E, TGOLN2, MRPS33, LOC110384692, DNAJC27, C4B_2, C4B, C4A, TAF5, SRPK1, PDCD2L, FH, ATOH7, AP3B2,
SUCLA2, PMS1, ORMDL1, MYLIP, IMPDH2, ATG10, APPBP2, AP3S1, SLC9B1, PRPF38B, PBRM1, GNL3, FAM120B, DMAP1, TOP1, PNP, FARSB, EXD1, CHP1, AHCY, TVP23B, RNMT, OPA1, MGST3, LIMS1,
HINT3, HINFP, MIMS1, DDX19A, PGBD2, MRPL40, METTL2A, LUC7L, HIRA, TMA16, SLBP, NCOA7, NCOA4, CHD1, ABHD12, TNPO1, SRSF5, SMIM8, PCTP, DNAJC2, ACTR5, SH3YL1, RCBTB2, ORC5, ACP1,
ZNF397, NADK2, ALKBH3, ADI1, ZNF286A, SUMF2, CRB1, UTS2R, UGP2, SEC62, MRTFB, FMNL3, EXOC6B, CENPC, ZNF644, WDR75, GXYLT1, EBPL, COG6, COA7, AP1G2, WDR89, SPEF2, SF3A3, ESCO1,
COQ8A, CEP83, PGCKA1, ATP6V1C1, ATG7, ZNF212, XPO5, UTP15, TCERG1, STAT1, POLH, NFATC4, GJA10, CDCA7, BRIP1, ANKRA2, USP30, TUBE1, PIK3C2A, OGFOD1, NUDT21, FAM229B, DDX19B, RLF, RARS1,
PKP4, NHEJ1, MRPS5, MRPL21, IGHMBP2, DAD1, TRMO, SMPDL3A, MDM4, ZKSCAN2, SECISBP2L, PIMREG, NOB1, MRPL17, EIF3B, WDR11, POT1, NEDD9, MESP1, LRIF1, AKR1A1, SLC30A5, SDHAF4, LMAN1, HS3ST2,
GOSR1, ZSCAN9, USP40, STX7, SGF29, RTN4, PRORP, PPP2R3C, DUS2, DDX28, ATP7B, ALG11, ALG10, SCAND3, TMX1, EAPP, BTF3, TBC1D31, PLCB1, OAZ3, MRPL9, DNMT3A, CCNT2, ATR, SUPT7L,
SMARCD2, SLC4A1AP, RALGAPB, PTGES3, PPT1, PPA2, ZSCAN5A, WFDC3, VAC14, SLC30A6, RNF187, RAP2B, NSFL1C, NMS, FBXL17, DNTTIP1, DHX15, BRAP, ACAD10, ZSCAN25, YAE1, UNC50, RRN3, ITFG2, COA5,
ADK, RNF146, PSME4, PRKRA, PJVK, MAT2A, FERMT1, CLVS1, ATRN, STAU1, RNF227, RIOK2, NEK3, ABCA5, TIMM22, NOTCH2NLC, FER, RSRC1, POLR1F, FANCA, DTNBP1, TUBA1B, SHQ1, MRPL19, ARB2A,
DSTYK, TSR1, TMEM14B, SLC25A46, SGSM2, RARS2, PDHB, ORC3, MEMO1, CAAP1, TIMM17A, FYRD1, PARP2, NUP62, NDFIP2, MLXIP, IL4I1, CSPP1, ATF5, UGGT2, TRIM27, PRMT2, LSM5, ITGAV, GTF2H2C

Factor: ZNF485 (zinc finger protein 485)
